# clonazepam

Organism: Homo sapiens
Source: DrugCentral

Targets (16):
- GABRQ (gamma-aminobutyric acid type A receptor subunit theta): pKi 9.07; ion channel
- GABRG1 (gamma-aminobutyric acid type A receptor subunit gamma1): pKi 9.07; ion channel
- GABRA3 (gamma-aminobutyric acid type A receptor subunit alpha3): pKi 9.07; ion channel
- GABRA2 (gamma-aminobutyric acid type A receptor subunit alpha2): pKi 9.07; ion channel
- GABRG2 (gamma-aminobutyric acid type A receptor subunit gamma2): positive allosteric modulator; mechanism of action; pKi 8.071; ion channel
- GABRA4 (gamma-aminobutyric acid type A receptor subunit alpha4): pKi 9.07; ion channel
- GABRA6 (gamma-aminobutyric acid type A receptor subunit alpha6): pKi 9.07; ion channel
- GABRB2 (gamma-aminobutyric acid type A receptor subunit beta2): positive allosteric modulator; mechanism of action; pKi 8.071; ion channel
- GABRD (gamma-aminobutyric acid type A receptor subunit delta): pKi 9.07; ion channel
- GABRP (gamma-aminobutyric acid type A receptor subunit pi): pKi 9.07; ion channel
- GABRB1 (gamma-aminobutyric acid type A receptor subunit beta1): pKi 9.07; ion channel
- GABRA1 (gamma-aminobutyric acid type A receptor subunit alpha1): positive allosteric modulator; mechanism of action; pKi 8.071; ion channel
- GABRG3 (gamma-aminobutyric acid type A receptor subunit gamma3): pKi 9.07; ion channel
- GABRA5 (gamma-aminobutyric acid type A receptor subunit alpha5): pKi 9.07; ion channel
- GABRB3 (gamma-aminobutyric acid type A receptor subunit beta3): pKi 9.07; ion channel
- GABRE (gamma-aminobutyric acid type A receptor subunit epsilon): pKi 9.07; ion channel
